dihydropyrimidine dehydrogenase deficiency
Drosophila melanogaster, Alliance of Genome Resources disease annotations

A purine-pyrimidine metabolic disorder that is an autosomal recessive metabolic disorder in which there is absent or significantly decreased activity of dihydropyrimidine dehydrogenase, an enzyme involved in the metabolism of uracil and thymine.

Identifier: DOID:14218
Synonyms: dihydropyrimidine dehydrogenase deficiencies; dihydropyrimidinuria; Dihydropyrimidinurias; dihydrouracil dehydrogenase deficiency; DPD Deficiencies; DPD Deficiency
Parent terms: is a purine-pyrimidine metabolic disorder
Evidence codes: IEA electronic annotation

Associated genes (2):
- XRCC1 (XRCC1): implicated via orthology, IEA based on XRCC1 (Hsa)
- su(r) (suppressor of rudimentary): implicated via orthology, IEA based on DPYD (Hsa)
